Gene set: RT112 URINARY TRACT TenPx09
Species: Homo sapiens
Database: Enrichr library CCLE Proteomics 2020
Set type: proteins with high abundance in a cell line or tissue by mass spectrometry
Resource: https://portals.broadinstitute.org/ccle

Genes (265):
ABHD15, ACOX3, ADA, ADAM17, ADGRF1, ADH7, AGPAT2, ALAS1, ALKBH5, ANKRD46, ANXA10, ANXA8, APLF, ARL5B, ARPC1A, ARX, ATP10A, BACH1, BCAP31, BCAT2, BOD1L1, BPGM, BPNT2, C15orf61, C6orf141,
CACNA2D2, CARD11, CCHCR1, CDH12, CEBPB, CENPL, CFH, CGA, CHERP, CIC, CLCA4, CLMB, CLTCL1, CMC4, CMTM4, CNTNAP3B, COL13A1, CORO2A, COXFA4L2, CTBP1, D2HGDH, DAGLA, DCLRE1C, DEAF1, DHRS9,
DNAH11, DNAH2, DNAJB6, DTNB, DUOX1, E2F8, EEA1, ELOVL6, EPHB6, EPN2, ESPNL, FABP4, FAM174B, FAM186A, FAN1, FANCF, FAT3, FBLN1, FBXL3, FGD5, FGFR3, FMR1, FOSL2, FRMD3, FZD6,
GALNT1, GALNT11, GAREM1, GATA2, GATA3, GBP2, GFPT2, GJB2, GNA15, GOLGA7B, GPM6A, GRHL1, GRPEL1, HDGFL2, HRC, HSBP1, HSPA13, IFNAR1, IFNAR2, IFT54, IGF2, IKZF2, INHBA, ITGB6, KCNV2,
KLF3, KMT5A, KRT72, LETM1, LIPG, LLGL1, LNX1, LPCAT4, LRPAP1, LRRC41, LRRCC1, LUM, LY6D, MAFF, MEST, MICALL1, MIER2, MNT, MORC3, MPRIP, MPZL2, MR1, MRPL39, MSL3, MTCL2,
MTFR1, MUC2, MUCL3, MYH4, NBN, NCOA3, NCOR1, NECTIN1, NLGN1, NOMO1, NOX5, NPHP4, NPTN, NRIP1, NUCB1, OCIAD1, PADI1, PAG1, PALMD, PAX7, PCDH7, PCED1B, PCNX3, PDK3, PEDS1,
PEMT, PHF14, PKNOX1, PLA2G12A, PLCXD1, PLXNA1, PMP2, PNN, POLH, PPARG, PPP1R26, PRAME, PROM2, PRPF3, PRPF4, PRXL2A, PTGS2, PXDC1, PYURF, RAI1, RAP1B, RAPGEF4, RASA4, RBM39, RCN2,
RELN, RHBDL2, RHOB, RIMS1, RNF150, RPS6KB2, RXRA, SAPCD2, SBNO2, SCPEP1, SDK1, SEMA3D, SEMA4A, SEMA7A, SENP6, SERPINC1, SESN2, SETBP1, SHOX2, SLC19A1, SLC1A1, SLC29A3, SLC30A1, SLC35A5, SLC35H1,
SLC37A1, SLC37A2, SLC39A10, SLC39A6, SLC44A3, SLC75A1, SLITRK5, SMARCC2, SON, SPIDR, SPRR1A, SPTA1, SRC, SREK1, SRSF4, STK35, SYDE2, SYN1, TAF11, TAF8, TAPT1, TBCCD1, TENT5C, THEM6, TIMM8B,
TINAGL1, TMBIM1, TMC7, TMEM128, TMEM129, TMEM161A, TMEM175, TMEM231, TMPRSS4, TNFRSF1A, TNIP2, TOM1L2, TOR4A, TRIM29, TRPM6, TVP23C, UGT1A6, UGT2B4, ULK1, UNC5C, UPK3B, UPK3BL1, VEGFA, VGLL3, VSIG2,
WNT11, XDH, XTBD1, XYLT1, ZBED4, ZBTB12, ZBTB21, ZBTB7A, ZIC2, ZNF28, ZNF362, ZNF460, ZNF689, ZNF749, ZNF813
